mitochondrial alpha-ketoglutarate transmembrane transport
Schizosaccharomyces pombe, Gene Ontology annotations

The process in which alpha-ketoglutarate is transported across a mitochondrial membrane, into or out of the mitochondrion.

Identifier: GO:1990550
Synonyms: mitochondrial 2-oxoglutarate transmembrane transport
Parent terms: is a alpha-ketoglutarate transport; is a carboxylic acid transmembrane transport
Aspect: biological process
Evidence codes: ISS sequence or structural similarity

Genes annotated directly (1):
- odc1 (2-oxoadipate/2-oxoglutarate transporter): involved in, ISS
